abdominal 6 lateral adult muscle precursor cell
Drosophila melanogaster, FlyBase phenotype annotations (phenotypic class, or the anatomical structure affected)

Any abdominal lateral adult muscle precursor cell (FBbt:00003243) that is part of some abdominal segment 6 (FBbt:00000027).

Identifier: FBbt:00003249
Synonyms: lateral adult muscle precursor cluster abdominal 6
Parent terms: is a abdominal lateral adult muscle precursor cell; part of abdominal segment 6

Genes whose perturbation gives this phenotype (2):
- numb (numb): numb<1> PMID:9716535; numb<1> PMID:9428422
- insc (inscuteable): insc<8> PMID:9428422
